orofaciodigital syndrome
Rattus norvegicus, Rat Genome Database disease ontology annotations

A syndrome that is characterized by malformations of the face, oral cavity, and digits.

Identifier: DOID:4501
Synonyms: dysplasia linguofacialis; Gorlin Psaume syndrome; oral-facial-digital syndrome; orodigitofacial dysostosis; orodigitofacial syndrome; oro-facio-digital syndrome
Parent terms: is a dysostosis; is a syndrome; is a Sex Chromosome Disorders; is a Multiple Abnormalities; is a Craniofacial Abnormalities
Child terms with annotated genes: orofaciodigital syndrome I (2); orofaciodigital syndrome III (1); orofaciodigital syndrome IV (1); orofaciodigital syndrome V (1); Joubert syndrome with orofaciodigital defect (1); orofaciodigital syndrome IX (2); orofaciodigital syndrome XIV (1); orofaciodigital syndrome II (2); orofaciodigital syndrome XVIII (1); orofaciodigital syndrome XX (1); orofaciodigital syndrome XVI (1); orofaciodigital syndrome XVII (1); Juberg-Hayward Syndrome (2); Orofaciodigital Syndrome XV (1); Orofaciodigital Syndrome XXI (1)
Evidence codes: ISO sequence orthology

Genes annotated directly (4):
- C2cd3 (C2 domain containing 3 centriole elongation regulator): ISO from CTD PMID:24997988
- Ofd1 (Ofd1 centriole and centriolar satellite protein): ISO from ClinVar PMID:25741868
- Ttc23 (tetratricopeptide repeat domain 23): ISO from ClinVar
- Wdpcp (WD repeat containing planar cell polarity effector): ISO from ClinVar

Further genes annotated to more specific terms (16):
- Tbc1d32 (TBC1 domain family, member 32)
- Esco2 (establishment of sister chromatid cohesion N-acetyltransferase 2)
- Tmem17 (transmembrane protein 17)
- Ddx59 (DEAD-box helicase 59)
- Rab34 (RAB34, member RAS oncogene family)
- Tctn3 (tectonic family member 3)
- Sclt1 (sodium channel and clathrin linker 1)
- Intu (inturned planar cell polarity protein)
- Tmem107 (transmembrane protein 107)
- Ift57 (intraflagellar transport 57)
- Cplane1 (ciliogenesis and planar polarity effector complex subunit 1)
- Zrsr2 (zinc finger (CCCH type), RNA binding motif and serine/arginine rich 2)
- Flna (filamin A)
- Tmem231 (transmembrane protein 231)
- 4933427D14Rikl (RIKEN cDNA 4933427D14 gene like)
- Nek1 (NIMA-related kinase 1)
